GDF15-GFRAL signaling pathway
Xenopus tropicalis, Gene Ontology annotations

The series of molecular signals initiated by GDF15 binding to GFRAL coreceptor, triggering RET autophosphorylation and activation, in response to stress.

Identifier: GO:0160144
Parent terms: is a cellular response to stress; is a glial cell-derived neurotrophic factor receptor signaling pathway
Aspect: biological process
Evidence codes: IBA biological aspect of ancestor

Genes annotated directly (1):
- gdf15 (growth differentiation factor 15): involved in, IBA
